Organism: Homo sapiens
Source: Harmonizome dataset GO Biological Process Annotations 2015
Set type: biological process

Genes (607):
AAAS, ABCE1, ACKR3, ACOT8, ACY3, ALB, ALYREF, AMBP, ANKRD17, AP1B1, AP1G1, AP1G2, AP1M1, AP1M2, AP1S1, AP1S2, AP1S3, AP2A1, AP2A2, AP2B1, AP2M1, AP2S1, APOA2, APOBEC3C, APOBEC3G,
APOE, ARF1, ATF7, ATF7IP, ATG16L1, ATG16L2, ATG5, ATG7, ATP6V0C, ATP6V1H, B2M, BAD, BANF1, BAX, BCL2L1, BCL2L11, BECN1, BICD1, BIN1, BNIP3, BNIP3L, BRD4, BTRC, BUB1, C1QBP,
C9, CALCOCO2, CAMLG, CARM1, CASP8, CAV1, CAV2, CBX5, CCDC86, CCL1, CCL2, CCNH, CCNT1, CCNT2, CCR2, CCR3, CCR5, CD1D, CD200R1, CD209, CD247, CD28, CD4, CD46, CD80,
CD86, CD8B, CD93, CDC25C, CDK13, CDK7, CDK9, CEBPA, CENPA, CENPU, CFLAR, CHMP1B, CHMP2A, CHMP2B, CHMP4A, CHMP4B, CHMP4C, CHMP5, CHMP6, CHMP7, CLDN1, CLDN6, CLDN9, CLEC4M, COPB1,
COPS6, CPSF4, CREB1, CREB3, CREBBP, CRTC1, CRTC2, CRTC3, CTBP1, CTBP2, CTDP1, CUL1, CUL2, CUL4A, CUL5, CUL7, CX3CR1, CXCR4, CXCR6, DAG1, DAXX, DCAF1, DDB1, DDX11, DDX39B,
DDX3X, DDX6, DEK, DERL1, DHX58, DLG1, DMBT1, DOCK2, DYNC1I2, DYNC1LI1, DYNLL1, DYNLT1, E4F1, EFNB2, EFNB3, EIF2AK2, EIF4A1, EIF4A2, EIF4E, EIF4G1, EIF4G3, EIF4H, ELL, ELMO1, ELOA,
ELOB, ELOC, EP300, EPHA2, EPS15, ERCC2, ERCC3, F11R, FADD, FAM111A, FBLN1, FBXL2, FBXW7, FCGR2B, FDPS, FKBP8, FURIN, FYN, GADD45GIP1, GAS6, GBF1, GFI1, GRB2, GRK2, GTF2A1,
GTF2A2, GTF2B, GTF2E1, GTF2E2, GTF2F1, GTF2F2, GTF2H1, GTF2H3, GTF2H4, HCFC1, HCFC2, HCK, HDAC1, HIPK2, HMGA1, HNRNPA1, HNRNPK, HPX, HSPA8, HSPD1, HTATIP2, HTATSF1, HYAL2, IDE, IFIH1,
IFIT1, IKBKG, IL16, IL2RB, IL2RG, IL6ST, INSR, IPO5, IPO7, IRF3, IRF7, ISG15, IST1, ITGA5, IVNS1ABP, KARS1, KAT2A, KAT2B, KAT5, KCTD5, KDM4A, KDR, KIN, KLC1, KPNA1,
KPNA2, KPNA3, KPNB1, KRT18, KRT19, KRT7, KRT8, LAMP1, LAMTOR5, LCK, LDLR, LIG4, LMBRD1, LRSAM1, LSM14A, LTBR, LYN, MAGI3, MAP3K5, MAPK1, MAPK3, MAVS, MDFIC, MDM2, MFGE8,
MICA, MICB, MITD1, MMP1, MNAT1, MPDZ, MRE11, MSH6, MVB12A, MVB12B, NCBP1, NCBP2, NECTIN2, NECTIN4, NEDD4, NEDD4L, NELFA, NELFB, NELFCD, NELFE, NFIA, NFKBIA, NFX1, NLRX1, NMT1,
NMT2, NPM1, NTRK3, NUP107, NUP133, NUP153, NUP155, NUP160, NUP188, NUP205, NUP210, NUP214, NUP35, NUP37, NUP42, NUP43, NUP50, NUP54, NUP58, NUP62, NUP85, NUP88, NUP93, NUP98, NXF1,
PAAF1, PABPN1, PACS1, PACS2, PAK2, PARD6A, PC, PCSK5, PDCD6IP, PDCL3, PDGFRA, PDZD8, PIK3R1, PILRA, PLCG1, PML, POLA1, POLR2A, POLR2B, POLR2C, POLR2D, POLR2E, POLR2F, POLR2G, POLR2H,
POLR2I, POLR2J, POLR2K, POLR2L, POM121, PPIA, PPID, PRMT6, PSIP1, PSMA1, PSMA2, PSMA3, PSMA4, PSMA5, PSMA6, PSMA7, PSMA8, PSMB1, PSMB10, PSMB11, PSMB2, PSMB3, PSMB4, PSMB5, PSMB6,
PSMB7, PSMB8, PSMB9, PSMC1, PSMC2, PSMC3, PSMC4, PSMC5, PSMC6, PSMD1, PSMD10, PSMD11, PSMD12, PSMD13, PSMD14, PSMD2, PSMD3, PSMD4, PSMD5, PSMD6, PSMD7, PSMD8, PSMD9, PSME1, PSME2,
PSME3, PSME4, PSMF1, RAB11FIP4, RAB1A, RAB1B, RAB43, RAB7A, RAC1, RACK1, RAD23A, RAD50, RAE1, RALA, RAN, RANBP1, RANBP2, RB1, RBCK1, RBL1, RBM15, RBM15B, RBX1, RCC1, RCOR1,
RELA, RHOA, RIGI, RNF216, RNGTT, RNMT, RPL10, RPL10A, RPL11, RPL12, RPL13, RPL13A, RPL14, RPL15, RPL18, RPL18A, RPL19, RPL21, RPL22, RPL23, RPL23A, RPL24, RPL26, RPL26L1, RPL27,
RPL27A, RPL28, RPL29, RPL3, RPL30, RPL31, RPL32, RPL34, RPL35, RPL35A, RPL36, RPL36A, RPL37, RPL37A, RPL38, RPL39, RPL3L, RPL4, RPL41, RPL5, RPL6, RPL7, RPL7A, RPL8, RPL9,
RPLP0, RPLP1, RPLP2, RPS10, RPS11, RPS12, RPS13, RPS14, RPS15, RPS15A, RPS16, RPS17, RPS18, RPS19, RPS2, RPS20, RPS21, RPS23, RPS24, RPS25, RPS27, RPS27A, RPS28, RPS29, RPS3,
RPS3A, RPS4X, RPS4Y1, RPS5, RPS6, RPS7, RPS8, RPS9, RPSA, RRAGA, RSAD2, RTN3, RTRAF, RXRA, SATB1, SCARB1, SCRIB, SEH1L, SEPTIN6, SF3B2, SGTA, SIRT1, SKP1, SLAMF1, SLC22A5,
SLC25A4, SLC25A5, SLC25A6, SMAD3, SMARCB1, SNAPIN, SND1, SNW1, SP1, SP100, SP110, SPEN, SRC, SRCAP, SRPK1, SSRP1, STAT1, STAT2, STAT3, SUPT16H, SUPT4H1, SUPT5H, SUPT6H, SUV39H1, SYK,
SYNCRIP, TAF1, TAF10, TAF11, TAF12, TAF13, TAF1L, TAF2, TAF3, TAF4, TAF4B, TAF5, TAF6, TAF9, TAF9B, TAP1, TAP2, TBC1D20, TBK1, TBP, TCEA1, TFRC, TGFB1, THOC1, THOC2,
THOC3, THOC5, THOC6, THOC7, TMEM250, TNFRSF1A, TNPO1, TOP1, TP53, TPR, TRAM1, TRIM22, TRIM23, TRIM25, TRIM5, TRMO, TSG101, TSPAN7, TYMS, UBA52, UBB, UBC, UBE2I, UBE3A, UBN1,
UBP1, UBR4, UCKL1, ULBP3, UNG, USP6NL, USP7, VAC14, VAPB, VCAM1, VCP, VDAC1, VIM, VPS28, VPS37A, VPS37B, VPS37C, VPS37D, VPS4A, VPS4B, VRK2, VTA1, WAPL, WDR48, XPO1,
XRCC4, XRCC5, XRCC6, YWHAE, ZC3H7B, ZMYND11, ZYX

Set: multi-organism cellular process
Any process that is carried out at the cellular level which involves another organism of the same or different species. (Gene Ontology, GO_0044764)
Link: http://amigo.geneontology.org/amigo/term/GO:0044764
